soft palate development
Homo sapiens, Gene Ontology annotations

The biological process whose specific outcome is the progression of the soft palate from an initial condition to its mature state. This process begins with the formation of the structure and ends with the mature structure, whatever form that may be including its natural destruction. The soft palate is the posterior portion of the palate extending from the posterior edge of the hard palate.

Identifier: GO:0060023
Synonyms: palatum molle development; velum palatum development
Parent terms: is a animal gross anatomical part developmental process; part of secondary palate development
Aspect: biological process
Evidence codes: IEA electronic annotation; IMP mutant phenotype; ISS sequence or structural similarity

Genes annotated directly (4):
- COL11A2 (collagen type XI alpha 2 chain): involved in, IMP PMID:10677296
- FOXE1 (forkhead box E1): involved in, IMP PMID:12165566
- SOX11 (SRY-box transcription factor 11): involved in, ISS; IEA
- TBX1 (T-box transcription factor 1): involved in, IMP PMID:14585638
